Organism: Candida tropicalis MYA-3404
Source: Gene Ontology annotations
Aspect: molecular function
Evidence codes: IEA electronic annotation

Genes annotated directly (2):
- MES1: enables, IEA
- MSM1: enables, IEA

GO term: methionine-tRNA ligase activity
Catalysis of the reaction: ATP + L-methionine + tRNA(Met) = AMP + diphosphate + L-methionyl-tRNA(Met).
Identifier: GO:0004825
Synonyms: methionyl-tRNA synthetase activity
Parent terms: is a aminoacyl-tRNA ligase activity
